yji-operon iModulon
Salmonella enterica Typhimurium LT2, iModulonDB, dataset core

Category: Uncharacterized
Method: independent component analysis of an RNA expression compendium
Expression variance explained: 0.18%

Member genes:
- STM4510: putative aspartate racemase [Carbohydrate transport and metabolism]
- yjiE (STM4511): putative LysR family transcriptional regulator [Transcription]
- iadA (STM4512): isoaspartyl dipeptidase [Amino acid transport and metabolism]
- yjiG (STM4513): putative permease [Function unknown]
